Organism: Homo sapiens
Source: Harmonizome dataset Guide to Pharmacology Protein Ligands of Receptors
Set type: ligand (protein)
Association: receptor-ligand (protein) associations by expert curation
Measurement: association by literature curation

Genes (2):
CXCR1 CXCR2

Gene list: CXCL8
chemokine (C-X-C motif) ligand 8. The protein encoded by this gene is a member of the CXC chemokine family. This chemokine is one of the major mediators of the inflammatory response. This chemokine is secreted by several cell types. It functions as a chemoattractant, and is also a potent angiogenic factor. This gene is believed to play a role in the pathogenesis of bronchiolitis, a common respiratory tract disease caused by viral infection. This gene and other ten members of the CXC chemokine gene family form a chemokine gene cluster in a region mapped to chromosome 4q. [provided by RefSeq, Jul 2008] (NCBI Entrez Gene Database, 3576)
Link: http://www.guidetopharmacology.org/GRAC/LigandDisplayForward?ligandId=3576
